KYSE30-oesophagus
Homo sapiens, Enrichr library Achilles fitness

Set type: genes whose shRNA knockdown changes the fitness of a cancer cell line more than in other lines
Resource: http://www.broadinstitute.org/achilles

Fitness increased (66):
ABCB1 ACO1 ACTL8 AURKB AVIL BMP7 C1RL CCT6A CEACAM6 CHRNG CLSTN2 CNTF CWC22 CXCL16 CYB5A DCST1 EBF1 EDAR EHBP1 FBLN1 FBN2 FBXL20 GOLGA4 GPR143 HAUS1
HERC1 HMOX2 IL26 INHBC ISL1 KCNJ15 MAPKBP1 METTL14 MICU2 NAPG NDUFB3 OR56B1 PAPPA PARP6 PIK3R6 PLCZ1 PLXNB1 POLM POLR3G PRSS35 PTBP3 RAB5B RABL2A RABL2B REG3A
RNF19B S100A13 SLC26A6 SLC36A1 STAT5A SYT4 TACC3 TDRD9 TRIM34 TRIM6-TRIM34 TSC2 UBE3A VN1R5 XYLB ZFR ZNF500

Fitness decreased (270):
TBX3, GAREM2, RUVBL1, POLR1B, CYP51A1, KIR2DS4, TRMT9B, ADORA2A-AS1, NEK1, DMC1, RARRES1, PTCD1, ZNF204P, DEFB4A, PAFAH1B1, FBXW7, ELMOD1, NDUFAF1, ZNF829, CYB561, SMARCA4, PPARD, PDE6A, SGO1, LLPH,
ZNF44, SLC14A1, RPP40, INE2, MCMDC2, ATP6V1E2, HNF4G, RUNDC1, RPAP1, FDPSP2, RBM19, FAM20A, PDP2, ASH2L, GRM6, CSF2, UBQLN4, ADAM22, SEPTIN14, ABRAXAS1, PPM1B, PARVA, PSMD12, SGSM1, PXMP4,
MED12, SMU1, AKR7A2P1, PSMA7, PGD, NAA16, IQCC, ATP5MF-PTCD1, BRAP, UBA1, ZFP14, TNFRSF9, TAF8, FXN, MRI1, CYP2A6, TTPA, POLR2C, PHC3, ZNF213, MRPS28, SATL1, DTWD2, MED19, FCGR2B,
OR1N2, PABIR3, RPS25, WDR82, CHFR, TEAD1, MICOS10, PRPF6, DGKE, PTAFR, PPP3CA, SPATS2L, CNNM4, ZBTB8A, ARPC1B, RPP38, AGO4, C2orf15, CCT2, ISCU, RYR2, LOC100507079, KLHL27, RTL10, CRCP,
UTP23, PSMD8, NUDT13, HNRNPK, NSMCE1, TBL3, MAD2L1, NIFK, C6orf132, RBBP5, ARSD, TSIX, RAB29, LOC100506499, HRAS, DLX1, RASL10B, RAB3B, MYNN, RBM26-AS1, ZC3H18, USP10, SRSF1, DEFB4B, LHB,
TCTN1, OXSM, GNS, TIPE1, ABCB7, LOC440700, ARL16, LOC100294362, TRIM39-RPP21, SF3B3, GTF2H5, ARHGEF39, ERLIN2, CYP20A1, RHOG, GPN3, VPS28, SLAMF7, NCBP2, RNF181, UTP4, CCT5, LOC285819, LRRC2, ANAPC5,
ZNF561, BTN2A3P, LOC440704, L1TD1, UTP14C, LOC256880, LOC283299, SPN, PSMC4, LSM6, MECR, PDS5B, COA8, MAGI1, GRHL2, AKR1B10, MKRN1, RAB27A, DHX8, TONSL, DDX27, PTP4A2, PHAX, PSMB1, DCAF16,
HUNK, COQ10B, RUBCN, PAK1IP1, ZHX3, CSE1L, EGFEM1P, PDE7A, MYBBP1A, PPP1R2, QPRT, PRR11, POLR2K, STON2, YARS2, TIMM8A, ANKRD20A9P, POLE, POLR1F, CLASP1, BEND2, PIGX, ZNF136, PRXL2A, ZNF137P,
HACD3, KIF1C, NUP205, IPO9, SUPT16H, TOMM40, LOC100129518, ATAD3C, PTPN14, LIN28A, RAN, BOLA3-DT, SRSF10, NUP54, SMC1A, LOC389834, SENP3, CAMKK2, SCIN, MMP26, POLR2G, TP53BP1, ALDH3B1, AP1S3, MCM2,
DDX51, ZNF655, TIGAR, RAB34, RAB33A, LOC100506859, ZFP90, LOC729732, TRAF3IP2, RPP21, DNAJB13, LOC100131257, CA5B, DHX33, ZG16, EDF1, CCDC198, CHDH, OR2G3, DDX5, COPA, LINC00102, NAA15, FAM177A1, FOXM1,
RFPL1S, CHRNA5, UGGT1, AP3M1, EPCIP, HSCB, TIPE3, NFATC3, C1orf167, MCOLN2, AATF, PABPN1, NAIP, XIST, TUBGCP4, NUTF2, PSMC1, GNB4, GCLM, KRR1
